ANG1005
Homo sapiens, DGIdb

Targets (17):
- BCL2 (BCL2 apoptosis regulator): TdgClinicalTrial
- LRP1 (LDL receptor related protein 1): binder; ChEMBL
- TUBA1A (tubulin alpha 1a): inhibitor; ChEMBL
- TUBA1B (tubulin alpha 1b): inhibitor; ChEMBL
- TUBA1C (tubulin alpha 1c): inhibitor; ChEMBL
- TUBA3C (tubulin alpha 3c): inhibitor; ChEMBL
- TUBA3E (tubulin alpha 3e): inhibitor; ChEMBL
- TUBA4A (tubulin alpha 4a): inhibitor; ChEMBL
- TUBB (tubulin beta class I): inhibitor; ChEMBL
- TUBB1 (tubulin beta 1 class VI): inhibitor; ChEMBL, TdgClinicalTrial
- TUBB2A (tubulin beta 2A class IIa): inhibitor; ChEMBL
- TUBB2B (tubulin beta 2B class IIb): inhibitor; ChEMBL
- TUBB3 (tubulin beta 3 class III): inhibitor; ChEMBL
- TUBB4A (tubulin beta 4A class IVa): inhibitor; ChEMBL
- TUBB4B (tubulin beta 4B class IVb): inhibitor; ChEMBL
- TUBB6 (tubulin beta 6 class V): inhibitor; ChEMBL
- TUBB8 (tubulin beta 8 class VIII): inhibitor; ChEMBL
